MP_DECREASED_HEPATOCYTE_APOPTOSIS
Mus musculus, MSigDB 2026.2.Mm, Mammalian Phenotype Ontology

reduction in the number of hepatocytes undergoing programmed cell death

Exact source: MP:0008891

Members (8):
Tlr4 Trim27 Fas Ms4a7 Stat1 Moap1 Fasl Fah
